# removal of superoxide radicals

Organism: Saccharomyces cerevisiae S288C
Source: Gene Ontology annotations
Aspect: biological process
Evidence codes: IBA biological aspect of ancestor; IDA direct assay; IEA electronic annotation; IGI genetic interaction; RCA reviewed computational analysis

Any process, acting at the cellular level, involved in removing superoxide radicals (O2-) from a cell or organism, e.g. by conversion to dioxygen (O2) and hydrogen peroxide (H2O2).

Genes annotated directly (7):
- CCS1 (copper chaperone CCS1): involved in, IDA PMID:9295278; IBA
- CTA1 (catalase A): involved in, RCA
- CTT1 (catalase T): involved in, RCA
- CUP1-1 (metallothionein CUP1-1): involved in, IDA PMID:8367458; IGI with SOD1 PMID:8367458
- CUP1-2 (metallothionein CUP1-2): involved in, IDA PMID:8367458; IGI with SOD1 PMID:8367458
- SOD1 (superoxide dismutase SOD1): involved in, IDA PMID:3290902; IDA PMID:9295278; IBA; RCA
- SOD2 (superoxide dismutase SOD2): involved in, RCA

Genes annotated directly: involved in, IEA (4):
- MRP1 (mitochondrial 37S ribosomal protein mS43 MRP1)
- RSM26 (mitochondrial 37S ribosomal protein mS42 RSM26)
- TRR1 (thioredoxin-disulfide reductase TRR1)
- TRR2 (thioredoxin-disulfide reductase TRR2)

Complexes and other annotated entities (2):
- SOD1-CCS1 superoxide dismutase heterodimer: involved in, IDA PMID:9295278
- [Cu-Zn] Superoxide dismutase complex: involved in, IDA PMID:3290902

Identifier: GO:0019430
Synonyms: cellular detoxification of superoxide radicals; removal of O2-; removal of oxygen free radicals
Parent terms: is a superoxide metabolic process; is a cellular oxidant detoxification; part of cellular response to superoxide
